Organism: Xenopus laevis
Source: Alliance of Genome Resources disease annotations
Evidence codes: IEA electronic annotation

Associated genes (6):
- cdh1.L (cadherin 1, type 1 L homeolog): implicated via orthology, IEA based on CDH1 (Hsa)
- cdh1.S (cadherin 1, type 1 S homeolog): implicated via orthology, IEA based on CDH1 (Hsa)
- cxcr4.L (C-X-C motif chemokine receptor 4 L homeolog): marker via orthology, IEA based on CXCR4 (Hsa)
- cxcr4.S (C-X-C motif chemokine receptor 4 S homeolog): marker via orthology, IEA based on CXCR4 (Hsa)
- dnmt1.L (DNA methyltransferase 1 L homeolog): marker via orthology, IEA based on DNMT1 (Hsa)
- dnmt1.S (DNA methyltransferase 1 S homeolog): marker via orthology, IEA based on DNMT1 (Hsa)

Disease: mucoepidermoid carcinoma
A carcinoma that is characterized by the presence of cuboidal mucous cells, goblet-like mucous cells, squamoid cells, cystic changes, and a fibrotic stromal formation.
Identifier: DOID:4531
Synonyms: MEC; mucoepidermoid carcinomas
Parent terms: is a carcinoma; is a Mucoepidermoid Tumor
